glucan catabolic process
Dictyostelium discoideum, Gene Ontology annotations

The chemical reactions and pathways resulting in the breakdown of glucans, polysaccharides consisting only of glucose residues.

Identifier: GO:0009251
Synonyms: glucan breakdown; glucan catabolism; glucan degradation
Parent terms: is a polysaccharide catabolic process; is a glucan metabolic process
Child terms with annotated genes: glycogen catabolic process (10)
Aspect: biological process
Evidence codes: IBA biological aspect of ancestor; IEA electronic annotation

Genes annotated directly (1):
- DDB_G0268446 (cellobiohydrolase I): involved in, IBA; IEA

Genes annotated directly: involved in, IBA (4):
DDB_G0286061 gluA DDB_G0277757 DDB_G0286025

Further genes annotated to more specific terms (10):
- agl (glycogen debranching enzyme)
- atg10 (autophagy protein 10)
- atg12 (autophagy protein 12)
- atg18 (WD repeat domain phosphoinositide-interacting family protein)
- atg3 (autophagy protein 3)
- DDB_G0277419 (hypothetical protein)
- DDB_G0282057 (hypothetical protein)
- glpD (glycogen phosphorylase 2)
- glpV (glycogen phosphorylase 1)
- wdr45l (WD repeat domain phosphoinositide-interacting protein 3)
